DPY19L2P4 (Homo sapiens): relations recorded in curated interaction databases

DPY19L2P4 interacts with APP (BioGRID) [PMID 21832049]; GUK1 (BioGRID) [PMID 33961781].